Organism: Homo sapiens
Source: Probes & Drugs

Targets (4):
- ALDH1A1 (aldehyde dehydrogenase 1 family member A1): biochemical pActivity 5.05
- PPARG (peroxisome proliferator activated receptor gamma): partial agonist; biochemical pActivity 6.0
- SMN1 (survival of motor neuron 1, telomeric): biochemical pActivity 4.9
- NTSR1 (neurotensin receptor 1): cellular pActivity 7.54

Compound: NPC-15199
